protein binding (part 19 of 61)
Homo sapiens, Gene Ontology annotations

Binding to a protein.

Identifier: GO:0005515
Synonyms: protein amino acid binding
Parent terms: is a binding
Child terms with annotated genes: SNARE binding (98); opsonin binding (21); complement binding (25); farnesylated protein binding (1); G-protein alpha-subunit binding (31); fibronectin binding (29); p53 binding (71); opsin binding (5); dystroglycan binding (12); signaling receptor binding (1356); calmodulin binding (123); lamin binding (17); profilin binding (12); beta-catenin binding (105); cytoskeletal protein binding (962); transcription factor binding (592); Wnt-protein binding (31); growth factor binding (128); enzyme binding (2112); protein domain specific binding (603); cytokine binding (142); clathrin binding (47); cyclin binding (32); hemoglobin binding (9); GTP-dependent protein binding (24); beta-2-microglobulin binding (11); kininogen binding (2); heat shock protein binding (133); translation initiation factor binding (33); G-protein beta-subunit binding (24); G-protein gamma-subunit binding (2); haptoglobin binding (2); ubiquitin-like protein binding (112); copper-dependent protein binding (2); GTPase activating protein binding (12); apolipoprotein binding (18); very-low-density lipoprotein particle binding (5); inhibin binding (4); nodal binding (6); co-receptor binding (13); histone binding (172); identical protein binding (2226); X11-like protein binding (1); ATP-dependent protein binding (7); SMC family protein binding (1); laminin binding (25); proteoglycan binding (40); angiostatin binding (4); phosphatidylinositol 3-kinase binding (27); insulin binding (5); insulin receptor substrate binding (13); transmembrane transporter binding (148); S100 protein binding (14); alpha-catenin binding (11); gamma-catenin binding (12); dynein light chain binding (9); dynein heavy chain binding (14); dynein intermediate chain binding (37); TRAIL binding (5); SMAD binding (79)
Aspect: molecular function
Further genes annotated only to more specific terms: 1014
Evidence codes: IDA direct assay; IMP mutant phenotype; IPI physical interaction; ISS sequence or structural similarity; TAS traceable author statement

Genes annotated directly, continued:
- SYN1 (synapsin I): enables, IPI with SYN2 PMID:23406870
- MICAL3: enables, IPI with KIF23 PMID:27528609
- ZNF76: enables, IPI with UniProtKB:A0A087WZT3 PMID:32296183; IPI with MED19 PMID:32296183; IPI with FSD2 PMID:32296183; IPI with KPNA3 PMID:32296183; 76 more
- BCDIN3D: enables, IPI with ZFP2 PMID:25416956
- BAG2: enables, IPI with HSPA8 PMID:16207813; IPI with HSPA8 (occurs in nucleus) PMID:18457437; IPI with UniProtKB:Q8AZK7 PMID:18457437; IPI with HSPA8 (occurs in nucleus) PMID:22365833; 41 more
- FCGRT: enables, IPI with UPK2 PMID:32296183; IPI with PMP22 PMID:32296183; IPI with CLDN19 PMID:32296183; IPI with FAM3C PMID:32296183; 1 more
- AMOTL2: enables, IPI with NDC80 PMID:16189514; IPI with MAGOHB PMID:16189514; IPI with YAP1 PMID:21187284; IPI with YAP1 PMID:21205866; 105 more
- TLK2: enables, IPI with IRF4 PMID:21903422; IPI with IRF7 PMID:21903422; IPI with ASF1A PMID:24981860; IPI with PAX6 PMID:32296183; 9 more
- FZD2: enables, IPI with UniProtKB:P39688 PMID:25417160; IPI with UniProtKB:P18177-PRO_0000072636 PMID:27680706; IPI with UniProtKB:M4NKV9 PMID:29748286; IPI with UniProtKB:P18177-PRO_0000072636 PMID:29748286; 19 more
- TRIM15: enables, IPI with FAM161A PMID:25416956; IPI with FAM151B PMID:25416956; IPI with RABGEF1 PMID:25416956; IPI with AXIN1 PMID:26871637; 3 more
- ISY1: enables, IPI with DHX8 PMID:22365833; IPI with XAB2 PMID:22365833; IPI with AQR PMID:25599396; IPI with SNRPA1 PMID:25599396; 30 more
- GNG13: enables, IPI with RASSF10 PMID:32296183; IPI with CYSRT1 PMID:32296183; IPI with GLRX3 PMID:32296183; IPI with KRT34 PMID:32296183; 25 more
- ZC3H12D: enables, IPI with ZC3H12A PMID:26134560
- ATE1: enables, IPI with SUV39H1 PMID:23455924; IPI with POU2AF1 PMID:28514442; IPI with POU2AF1 PMID:33961781
- PRRG2: enables, IPI with YAP1 PMID:17502622; IPI with NEDD4L PMID:23873930; IPI with YAP1 PMID:25283809
- SYT4: enables, IPI with SGTA PMID:16189514; IPI with SGTA PMID:25416956; IPI with NBR1 PMID:25416956; IPI with SGTA PMID:32296183; 3 more
- HDX: enables, IPI with SUFU PMID:20211142; IPI with UniProtKB:A0A087WZT3 PMID:32296183; IPI with POLR1C PMID:32296183; IPI with LMO1 PMID:32296183; 11 more
- TERF1: enables, IPI with ABL1 PMID:11375976; IPI with ATM PMID:11375976; IPI with NME1 PMID:11701125; IPI with TERF1 PMID:11701125; 141 more
- FURIN: enables, IPI with MMP14 PMID:20608975; IPI with MMP14 PMID:21152186; IPI with MMP28 (occurs in vesicle) PMID:21152186; IPI with MSTN PMID:23829672; 10 more
- NODAL: enables, IPI with KRT31 PMID:32296183; IPI with UniProtKB:Q3LI67 PMID:32296183
- AGGF1 (angiogenic factor with G-patch and FHA domains 1): enables, IPI with TNFSF12 PMID:14961121; IPI with BLOC1S6 PMID:16189514; IPI with MAB21L3 PMID:31515488; IPI with DHX15 PMID:32296183; 13 more
- ARHGEF11: enables, IPI with GNA12 PMID:10026210; IPI with GNA13 PMID:10026210; IPI with RHOA PMID:15530360; IPI with ABCA1 PMID:16192269; 15 more
- PTCHD3: enables, IPI with CCDC57 PMID:32296183
- PLA2G15: enables, IPI with CCT6A PMID:33961781
- LRIG3: enables, IPI with LRIG1 PMID:23723069; IPI with LMO7 (occurs in perinuclear region of cytoplasm) PMID:30429017; IPI with LIMCH1 (occurs in perinuclear region of cytoplasm) PMID:30429017; IPI with LRIG1 PMID:33961781
- TNK1: enables, IPI with PLCG1 PMID:10873601; IPI with SFN PMID:15778465; IPI with SFN PMID:25852190; IPI with YWHAE PMID:25852190; 9 more
- FNDC9: enables, IPI with CLRN2 PMID:32296183; IPI with UniProtKB:A5PKU2 PMID:32296183; IPI with SMIM1 PMID:32296183; IPI with UPK2 PMID:32296183; 89 more
- C22orf15: enables, IPI with GOLGA6L9 PMID:32296183; IPI with HSPA6 PMID:32296183; IPI with ZNF76 PMID:32296183; IPI with LIMK1 PMID:32296183; 8 more
- PSIP1: enables, IPI with UniProtKB:P12497-PRO_0000042402 PMID:17137594; IPI with UniProtKB:P04585 PMID:21156026; IPI with SUMO1 PMID:22748127; IPI with RBBP8 PMID:22773103; 12 more
- NICN1 (nicolin 1, tubulin polyglutamylase complex subunit): enables, IPI with TLX3 PMID:32296183; IPI with TRAPPC2 PMID:32296183; IPI with ZNF77 PMID:32296183; IPI with POGZ PMID:32296183; 6 more
- PIK3AP1 (phosphoinositide-3-kinase adaptor protein 1): enables, IPI with GRB2 PMID:21706016; IPI with GRB2 PMID:21988832; IPI with GRB2 PMID:28514442; IPI with GRB2 PMID:31980649; 4 more
- LMCD1: enables, IPI with RABIF PMID:32296183; IPI with TEKT4 PMID:32296183
- PGR: enables, IPI with UBR5 PMID:12011095; IPI with ESR1 PMID:12612073; IPI with ESR1 (occurs in nucleus) PMID:12612073; IPI with SMARCD1 PMID:12917342; 7 more
- PPP4R1L: enables, IPI with PPP4C PMID:10026142
- RTP3: enables, IPI with TAS2R16 PMID:16720576
- C9orf153: enables, IPI with CFAP206 PMID:32296183
- UPK3A: enables, IPI with SGTA PMID:25416956; IPI with SGTB PMID:32296183
- CTNND2: enables, IPI with GSK3A PMID:19706605; IPI with GSK3B PMID:19706605; IPI with FRMPD2 PMID:19706687; IPI with HTRA1 PMID:21622153; 34 more
- UPF3A: enables, IPI with UPF1 PMID:11163187; IPI with UPF2 PMID:11163187; IPI with RBM8A PMID:11546873; IPI with RBM8A PMID:11546874; 7 more
- ADGRF1: enables, IPI with GNAQ PMID:34110646; IPI with GNAS PMID:34110646
- CDCA8: enables, IPI with INCENP PMID:16239925; IPI with BIRC5 PMID:16291752; IPI with BIRC5 (occurs in kinetochore; occurs in chromosome, centromeric region) PMID:17099693; IPI with BIRC5 (occurs in kinetochore; occurs in chromosome, centromeric region) PMID:17956729; 29 more
- NFE2L2: enables, IPI with KEAP1 PMID:15601839; IPI with KEAP1 PMID:16888629; IPI with KEAP1 PMID:17015834; IPI with RARA PMID:18048326; 83 more
- AMPD1 (adenosine monophosphate deaminase 1): enables, IPI with AMPD3 PMID:32296183; IPI with AMPD2 PMID:32296183
- DYNC2H1: enables, IPI with DYNC2LI1 PMID:29742051
- HERC3: enables, IPI with TTLL2 PMID:28514442; IPI with CYP39A1 PMID:28514442; IPI with TTLL2 PMID:33961781; IPI with CYP39A1 PMID:33961781; 1 more
- ACTR6: enables, IPI with ZNHIT1 PMID:15647280; IPI with ZNHIT1 PMID:16230350; IPI with ZNHIT1 PMID:20473270; IPI with H2AZ1 PMID:20473270; 4 more
- PPFIA1: enables, IPI with UniProtKB:P19491 PMID:11931740; IPI with UniProtKB:P97879 PMID:11931740; IPI with ERC2 PMID:12923177; IPI with ERC1 PMID:12923177; 42 more
- CTSB: enables, IPI with UniProtKB:P0C045 PMID:16237761; IPI with AMBP PMID:16364318; IPI with ADAMTSL4 PMID:16364318; IPI with SPHK1 PMID:17064696; 8 more
- UBA2 (ubiquitin like modifier activating enzyme 2): enables, IPI with SAE1 PMID:10187858; IPI with SAE1 PMID:15660128; IPI with PARK7 PMID:15983381; IPI with SAE1 PMID:16189514; 16 more
- SNRPD2: enables, IPI with UniProtKB:Q16637 PMID:10500148; IPI with GEMIN5 PMID:11714716; IPI with GEMIN6 PMID:11748230; IPI with GEMIN7 PMID:12065586; 37 more
- STK39: enables, IPI with SLC12A2 PMID:16669787; IPI with CAB39 PMID:21423148; IPI with SLC12A6 PMID:24655550; IPI with SLC12A6 PMID:40355756
- UBAC2 (UBA domain containing 2): enables, IPI with FAF2 PMID:22119785; IPI with CALCOCO2 PMID:25416956; IPI with FAF2 PMID:28514442; IPI with LMBR1L PMID:31073040; 14 more
- ADRM1: enables, IPI with UBQLN1 PMID:16713569; IPI with PSMD4 PMID:16990800; IPI with PSMD2 PMID:16990800; IPI with PSMD1 PMID:16990800; 28 more
- WDR59: enables, IPI with WDR24 PMID:25263562; IPI with CASTOR2 PMID:26972053; IPI with SESN2 PMID:26972053; IPI with CASTOR1 PMID:26972053; 5 more
- KCNQ2 (potassium voltage-gated channel subfamily Q member 2): enables, IPI with UniProtKB:P0DP23 PMID:27564677; IPI with SLC5A3 PMID:28793216; IPI with GOLM1 PMID:33961781
- TBX2: enables, IPI with PML PMID:22002537; IPI with CYSRT1 PMID:32296183; IPI with MEIS2 PMID:32296183; IPI with TNPO2 PMID:32296183; 6 more
- RCOR3: enables, IPI with KRT15 PMID:16189514; IPI with GSE1 PMID:16189514; IPI with NINL PMID:16189514; IPI with GSE1 PMID:19060904; 92 more
- KRT77: enables, IPI with KRT36 PMID:32296183; IPI with KRT19 PMID:32296183; IPI with KRT15 PMID:32296183; IPI with KRT31 PMID:32296183; 3 more
- CLCN2: enables, IPI with UBQLN1 PMID:26871637
- CDK5RAP2: enables, IPI with TUBGCP3 PMID:17959831; IPI with CDC20 PMID:19282672; IPI with MAPRE1 PMID:19553473; IPI with PCNT PMID:20466722; 12 more
- CRNN: enables, IPI with LMO4 PMID:32296183
- RRAGD: enables, IPI with RRAGB PMID:11073942; IPI with RRAGA PMID:11073942; IPI with NOL8 PMID:14660641; IPI with RRAGB PMID:20381137; 13 more
- RBM28: enables, IPI with RSL1D1 (occurs in nucleus) PMID:30021884; IPI with NOP2 (occurs in nucleus) PMID:30021884; IPI with RSL1D1 (occurs in nucleus) PMID:33961781; IPI with NOP2 (occurs in nucleus) PMID:33961781
- LY6H: enables, IPI with KRTAP5-9 PMID:25416956
- SCAF11: enables, IPI with U2AF2 PMID:21988832; IPI with U2AF2 PMID:33961781; IPI with U2AF2 PMID:39251607; IPI with SNRNP70 PMID:9447963; 2 more
- BCL7A: enables, IPI with ALAS1 PMID:25416956; IPI with APPBP2 PMID:32296183
- RTP5: enables, IPI with PSTPIP1 PMID:25416956; IPI with SP100 PMID:25416956; IPI with PSMA3 PMID:25416956; IPI with ACTN2 PMID:25416956; 57 more
- FBXO22: enables, IPI with CUL1 PMID:21145461; IPI with SKP1 PMID:26496610; IPI with SKP1 PMID:27705803; IPI with SKP1 PMID:32296183; 2 more
- SURF1: enables, IPI with COA3 (occurs in mitochondrion) PMID:23260140; IPI with MT-CO1, COX4I1, SMIM20, COA3 PMID:26321642
- PDCD5 (programmed cell death 5): enables, IPI with KAT5 PMID:19308289; IPI with FOXP3 PMID:24012345; IPI with CCT5 PMID:24375412; IPI with PICK1 PMID:32296183; 2 more
- ALOX5: enables, IPI with COTL1 PMID:11297527; IPI with ALOX5 PMID:11785969; IPI with UniProtKB:Q9CQI6 PMID:11785969; IPI with COTL1 PMID:16924104; 35 more
- WDR83: enables, IPI with AQR PMID:22365833; IPI with HSPB1 PMID:22365833; IPI with SNRPC PMID:22365833; IPI with SF3B4 PMID:22365833; 44 more
- NUFIP1: enables, IPI with FMR1 PMID:10556305; IPI with CCNT1 PMID:15107825; IPI with BRCA1 PMID:15107825; IPI with CDK9 PMID:15107825; 15 more
- NRM (nurim): enables, IPI with TRIM59 PMID:25416956; IPI with CREB3L1 PMID:25416956; IPI with SUN2 PMID:25416956; IPI with TRIM59 PMID:31515488; 54 more
- AHSP: enables, IPI with UniProtKB:P69905 PMID:15550245; IPI with ZC3H12A PMID:16189514; IPI with UniProtKB:P69905 PMID:25156257; IPI with FKBP1A PMID:25416956; 7 more
- TRNAU1AP: enables, IPI with TOR1A PMID:32814053; IPI with CALR PMID:32814053; IPI with DLST PMID:32814053; IPI with DNM2 PMID:32814053; 3 more
- CYP3A4: enables, IPI with PGRMC1 PMID:26988023; IPI with FANCG PMID:32814053; IPI with LIAT1 PMID:32814053
- CD80: enables, IPI with CTLA4 PMID:11279502; IPI with CD274 PMID:18585785; IPI with CTLA4 PMID:20587542; IPI with CD274 PMID:20587542; 16 more
- SAXO1: enables, IPI with UniProtKB:P09022 (occurs in nucleus; occurs in cytoplasm; occurs in vesicle) PMID:23088713; IPI with POLR1C PMID:25416956; IPI with SORBS3 PMID:25416956; IPI with STK16 PMID:25416956; 52 more
- RPL10: enables, IPI with PSEN1 PMID:10508860; IPI with SRC PMID:16741966; IPI with UniProtKB:P19712-PRO_0000038050 PMID:24965446; IPI with ATXN1 PMID:32814053
- CA9: enables, IPI with GLRX3 PMID:26871637; IPI with GLRX3 PMID:32296183; IPI with CSRP1 PMID:32296183
- POGK: enables, IPI with HSP90AB1 PMID:22939624
- GEM: enables, IPI with GMIP PMID:12093360; IPI with YWHAB PMID:14701738; IPI with TRIM23 PMID:16189514; IPI with PDLIM7 PMID:16189514; 133 more
- NBEAL2: enables, IPI with SEC16A PMID:29187380; IPI with VAC14 PMID:29187380; IPI with DOCK7 PMID:29187380
- GTSF1L: enables, IPI with GSC2 PMID:32296183; IPI with HELLS PMID:32296183
- CXCL9: enables, IPI with DPP4 PMID:18275857; IPI with DPP4 PMID:21314817; IPI with SFTPC PMID:25416956; IPI with PTPN5 PMID:25416956; 61 more
- EMX2: enables, IPI with EIF4E PMID:15247416; IPI with OTUD6A PMID:32296183
- HOOK2: enables, IPI with RALBP1 PMID:16189514; IPI with CCDC33 PMID:16189514; IPI with AKTIP PMID:16189514; IPI with CNTRL PMID:17140400; 117 more
- BIRC3: enables, IPI with TRAF2 PMID:11907583; IPI with MALT1 PMID:16123224; IPI with TRAF2 PMID:16282325; IPI with BCL10 PMID:16395405; 13 more
- CHRNB2: enables, IPI with LYPD6 PMID:27344019; IPI with CHRNA4 PMID:29720657; IPI with CHRNA5 PMID:33961781; IPI with CHRNA5 PMID:8663494
- PLA2G6: enables, IPI with ZBTB42 PMID:32296183; IPI with RCBTB2 PMID:32296183; IPI with SERTAD2 PMID:32296183; IPI with USP54 PMID:32296183; 5 more
- CLDN18: enables, IPI with CLDN19 PMID:19706394; IPI with UniProtKB:Q9Z0S6 PMID:19706394; IPI with PMP22 PMID:32296183; IPI with EHHADH PMID:32296183; 16 more
- LRP1: enables, IPI with MDK PMID:10772929; IPI with APOE PMID:15182176; IPI with LRPAP1 PMID:17326667; IPI with APOA5 PMID:17326667; 22 more
- DCXR: enables, IPI with GLRX2 PMID:32296183
- POLR2I: enables, IPI with PRPF40A PMID:32814053; IPI with LAMP2 PMID:32814053; IPI with HMOX2 PMID:32814053; IPI with CASP6 PMID:32814053; 1 more
- SOX7: enables, IPI with GLRX3 PMID:25416956; IPI with SCAI PMID:32296183; IPI with HTT PMID:32814053; IPI with APBB2 PMID:32814053
- ACP3: enables, IPI with ERBB2 PMID:9705354
- CCDC42 (coiled-coil domain containing 42): enables, IPI with TFIP11 PMID:25416956; IPI with MID2 PMID:25416956; IPI with TFIP11 PMID:31515488; IPI with USHBP1 PMID:32296183; 1 more
- AP1AR: enables, IPI with KLC1 PMID:32296183
- GPATCH2: enables, IPI with PICK1 PMID:28514442; IPI with MAGEB4 PMID:32296183; IPI with CSNK2A1 PMID:32296183; IPI with TSNAX PMID:32296183; 2 more
- TWIST2: enables, IPI with ETS2 PMID:18598946; IPI with TCF4 PMID:25416956; IPI with TCF12 PMID:25416956; IPI with CCM2 PMID:25814554; 13 more
- MAL2: enables, IPI with TPD52L2 PMID:12963375; IPI with TPD52 PMID:12963375; IPI with TPD52L1 PMID:12963375; IPI with PTPN9 PMID:25416956; 55 more
- ZMAT5: enables, IPI with VPS37C PMID:32296183; IPI with GPANK1 PMID:32296183; IPI with HOXC8 PMID:32296183; IPI with MLH1 PMID:32296183; 14 more
- LCN1: enables, IPI with PDYN PMID:28514442; IPI with FAM25A PMID:32296183; IPI with ALOX5 PMID:32296183; IPI with RECK PMID:32296183; 2 more
- B3GALT5: enables, IPI with UniProtKB:P81534 PMID:32296183; IPI with CLEC2D PMID:32296183
- CALCA: enables, IPI with ATP2B4 PMID:17689535; IPI with ATP2B2 PMID:17689535; IPI with UniProtKB:X5D778 PMID:32296183; IPI with RAMP1 PMID:14722252; 5 more
- HAUS3: enables, IPI with HAUS6 PMID:19369198; IPI with HAUS6 PMID:20360068; IPI with HAUS6 PMID:24981860; IPI with TXLNA PMID:25416956; 9 more
- CD2BP2: enables, IPI with CD2 PMID:15105431; IPI with SNRPA PMID:15105431; IPI with SNRPB PMID:15105431; IPI with SNRPN PMID:15105431; 38 more
- PPP2CB: enables, IPI with AXIN2 PMID:10698523; IPI with TIPRL PMID:16085932; IPI with IGBP1 PMID:18782753; IPI with STRIP1 PMID:18782753; 15 more
- REPIN1: enables, IPI with SET PMID:32296183
- CNOT4: enables, IPI with UBE2D2 PMID:15001359; IPI with RBM15 PMID:26575292; IPI with IL36RN PMID:32296183
- RRP7A: enables, IPI with TFIP11 PMID:25416956; IPI with TFIP11 PMID:31515488; IPI with GADD45G PMID:32296183; IPI with CDCA7L PMID:32296183; 2 more
- RNASE1: enables, IPI with RNH1 PMID:17350650; IPI with RNH1 PMID:28514442; IPI with RNH1 PMID:29997244; IPI with TRIM7 PMID:32296183; 2 more
- TMEM171 (transmembrane protein 171): enables, IPI with MIER1 PMID:25416956; IPI with PRPF40A PMID:32814053; IPI with LAMP2 PMID:32814053; IPI with SH3GLB1 PMID:32814053
- TYK2: enables, IPI with KHDRBS2 PMID:21516116; IPI with HSP90AB1 PMID:22939624; IPI with IFNAR1 PMID:24704786; IPI with HNRNPK PMID:25416956; 20 more
- MINDY1: enables, IPI with DAZAP2 PMID:32296183; IPI with GMCL1 PMID:32296183; IPI with UniProtKB:P36544 PMID:32814053; IPI with CASP6 PMID:32814053
- OPN3: enables, IPI with MC1R PMID:31097585; IPI with MC1R (occurs in intracellular organelle; occurs in plasma membrane) PMID:31097585; IPI with RAMP1 (occurs in plasma membrane) PMID:39083597; IPI with RAMP2 (occurs in plasma membrane) PMID:39083597; 1 more
- ECPAS: enables, IPI with AGTRAP PMID:25416956; IPI with CMTM5 PMID:25416956; IPI with AGTRAP PMID:32296183; IPI with DGAT2L6 PMID:32296183; 6 more
- BPHL: enables, IPI with ESRRG PMID:32296183
- SLC2A6: enables, IPI with TMEM14B PMID:32296183
- CTBP1: enables, IPI with MECOM PMID:11568182; IPI with HIC2 PMID:12052894; IPI with MECOM PMID:15897867; IPI with RBBP8 PMID:16287852; 111 more
- TBC1D2: enables, IPI with GABARAPL1 PMID:22354992; IPI with MAP1LC3A PMID:22354992; IPI with KCTD6 PMID:32296183
- FUBP1: enables, IPI with PUF60 PMID:20711187; IPI with AIMP2 PMID:21285945; IPI with USP22 PMID:21779003; IPI with AIMP2 PMID:21988832; 12 more
- ETNK2: enables, IPI with CYSRT1 PMID:32296183; IPI with KRTAP12-2 PMID:32296183; IPI with HNRNPK PMID:32296183; IPI with STX1A PMID:32296183; 2 more
- DEK: enables, IPI with CSNK2A1 PMID:22113938; IPI with GPATCH11 PMID:32296183; IPI with CSNK2A1 PMID:32707033; IPI with CSNK2A1 PMID:35271311
- SUV39H1: enables, IPI with UniProtKB:P68432 PMID:10949293; IPI with CBX5 PMID:12711603; IPI with HDAC1 PMID:12711603; IPI with HDAC2 PMID:12711603; 71 more
- PPP1R8: enables, IPI with PPP1CC PMID:11739654; IPI with PPP1CA PMID:11739654; IPI with PPP1CA PMID:15231748; IPI with PPP1CA PMID:18842582; 17 more
- CCNA1: enables, IPI with XRCC6 PMID:15159402; IPI with RACK1 PMID:15159402; IPI with INCA1 PMID:15159402; IPI with GPS2 PMID:15159402; 15 more
- THBD: enables, IPI with F2 PMID:14691232; IPI with SERPINE2 PMID:17379830; IPI with CD79A PMID:32296183; IPI with MUC1 PMID:32296183; 21 more
- HOXA5: enables, IPI with TWIST1 PMID:15545268; IPI with PBX2 PMID:32296183; IPI with CTBP2 PMID:32296183; IPI with DVL3 PMID:32296183; 3 more
- FBN2: enables, IPI with LTBP1 PMID:12429738; IPI with UniProtKB:P27424 PMID:15131124; IPI with UniProtKB:Q28022 PMID:15131124; IPI with BMP10 PMID:18339631; 9 more
- SMIM19: enables, IPI with GET3 PMID:32296183; IPI with ASPH PMID:32296183; IPI with JAGN1 PMID:32296183; IPI with UBQLN2 PMID:32296183; 1 more
- PRPF40B: enables, IPI with FUBP1 PMID:32296183
- PATZ1: enables, IPI with RBPMS PMID:27107012; IPI with ZBTB32 PMID:32296183; IPI with FAM168B PMID:32296183; IPI with GOLGA6L9 PMID:32296183; 84 more
- WRAP53 (WD repeat containing antisense to TP53): enables, IPI with TERT PMID:19179534; IPI with DKC1 PMID:19179534; IPI with COIL PMID:21072240; IPI with UniProtKB:Q16637 PMID:21072240; 5 more
- LHX9: enables, IPI with KHK PMID:25416956; IPI with CWF19L2 PMID:25416956; IPI with KHK PMID:25910212; IPI with UBTFL1 PMID:32296183; 3 more
- ZNF227: enables, IPI with CEP70 PMID:25416956; IPI with CEP70 PMID:31515488; IPI with CEP70 PMID:32296183
- FCRL6: enables, IPI with GRB2 PMID:20933011; IPI with GALNT15 PMID:32296183
- ZNF623: enables, IPI with ZNF76 PMID:32296183
- SBF1: enables, IPI with APBA3 PMID:33961781; IPI with GRID2IP PMID:36115835; IPI with MPDZ PMID:36115835; IPI with APBA3 PMID:36115835; 18 more
- FBXW7: enables, IPI with SKP1 PMID:15070733; IPI with MYC PMID:15103331; IPI with MYC PMID:17157259; IPI with MYC PMID:17314511; 62 more
- PEA15: enables, IPI with FADD PMID:10442631; IPI with CASP8 PMID:10442631; IPI with MAPK1 PMID:17255949; IPI with TERF2IP PMID:21044950; 7 more
- CABIN1: enables, IPI with UniProtKB:Q02080 PMID:12700764; IPI with UniProtKB:Q02080 PMID:28514442; IPI with UniProtKB:Q02080 PMID:33961781
- PFDN5: enables, IPI with UniProtKB:Q9DUN1 PMID:17728244; IPI with CALCOCO2 PMID:21516116; IPI with GNB5 PMID:25036637; IPI with GNB1 PMID:25036637; 120 more
- F3: enables, IPI with F7 PMID:15522303; IPI with F7 PMID:15664864; IPI with F2RL1 PMID:16959886; IPI with HPSE PMID:20634491; 7 more
- C8orf33: enables, IPI with MDFI PMID:19060904; IPI with CEP70 PMID:21900206; IPI with TRIM23 PMID:25416956; IPI with KRTAP10-7 PMID:25416956; 20 more
- SCRG1: enables, IPI with CATSPER1 PMID:25416956; IPI with FAM209A PMID:32296183; IPI with MANBAL PMID:32296183; IPI with TMEM14B PMID:32296183
- MARCHF2: enables, IPI with DLG1 PMID:17980554; IPI with ADRB2 PMID:23166351; IPI with STX6 PMID:23818989; IPI with CFTR PMID:23818989; 32 more
- CDCA5: enables, IPI with PDS5A PMID:21111234; IPI with PDS5B PMID:21111234; IPI with SMC1A PMID:22885700; IPI with SMC1A PMID:23242214; 9 more
- FGF11: enables, IPI with RPL22 PMID:32296183; IPI with HMBOX1 PMID:32296183; IPI with STAC3 PMID:32296183; IPI with THAP1 PMID:32296183
- EFNA3: enables, IPI with MEOX2 PMID:25416956; IPI with NOTCH2NLA PMID:25416956; IPI with KRTAP1-1 PMID:32296183; IPI with LCE2C PMID:32296183
- PCNX3 (pecanex 3): enables, IPI with ENTREP1 PMID:33961781; IPI with ENTREP1 PMID:34927784
- ING5: enables, IPI with TP53 PMID:12750254; IPI with EP300 PMID:12750254; IPI with NAV2 PMID:16189514; IPI with KXD1 PMID:16189514; 38 more
- RGS18: enables, IPI with UniProtKB:P59215 PMID:21685921
- ACTR10: enables, IPI with NAGK PMID:25416956; IPI with KRT31 PMID:32296183; IPI with DCTN4 PMID:32296183
- SPRTN: enables, IPI with PCNA PMID:22681887; IPI with RAD18 PMID:22681887; IPI with PCNA PMID:22894931; IPI with PCNA PMID:22902628; 5 more
- YTHDF3 (YTH N6-methyladenosine RNA binding protein F3): enables, IPI with UniProtKB:P04591-PRO_0000038596 PMID:22190034; IPI with YTHDF1 PMID:28106072; IPI with YTHDF2 PMID:28106072; IPI with YTHDF1 PMID:28514442; 3 more
- LHX1: enables, IPI with CATSPERT PMID:32296183; IPI with KANK2 PMID:32296183; IPI with LDB1 PMID:32296183; IPI with SCNM1 PMID:32296183
- PSAP: enables, IPI with ZBED1 PMID:16713569; IPI with VCP PMID:19570996; IPI with PKHD1 PMID:20709014; IPI with SORT1 PMID:22431521; 11 more
- JUN: enables, IPI with ATF2 (occurs in chromatin) PMID:10327051; IPI with ATF3 (occurs in chromatin) PMID:10327051; IPI with CITED1 PMID:10327051; IPI with MAPK8 PMID:10393177; 141 more
- SCMH1: enables, IPI with MAGEA12 PMID:25416956; IPI with UBQLN1 PMID:25416956; IPI with SFMBT2 PMID:32296183; IPI with SFMBT1 PMID:32296183; 1 more
- RAP1B: enables, IPI with UniProtKB:Q9EQZ6-3 PMID:16452984; IPI with RAP1GAP PMID:18309292; IPI with UniProtKB:Q9EQZ6 PMID:18660803; IPI with UniProtKB:Q9EQZ6-3 PMID:18660803; 11 more
- ZNF260: enables, IPI with NDEL1 PMID:25416956; IPI with KRTAP10-7 PMID:32296183; IPI with ZNF648 PMID:32296183
- ACKR3: enables, IPI with CXCR4 (occurs in cell surface) PMID:19380869; IPI with CXCR4 (occurs in cell surface) PMID:21730065; IPI with ARRB2 PMID:22300987; IPI with ARRB2 PMID:22457824; 7 more
- LDOC1: enables, IPI with ABLIM1 PMID:16189514; IPI with HGS PMID:16189514; IPI with FOSL1 PMID:16189514; IPI with ATF4 PMID:16189514; 145 more
- PLXNB2: enables, IPI with MET PMID:15184888; IPI with MST1R PMID:15184888; IPI with RND2 PMID:29040270; IPI with RND3 PMID:29040270; 4 more
- RBBP8NL: enables, IPI with ARPC3 PMID:32296183; IPI with PHF1 PMID:32296183; IPI with NCK2 PMID:32296183; IPI with CTBP2 PMID:32296183; 5 more
- SCN8A: enables, IPI with FGF14 PMID:22364545; IPI with FGF14 PMID:25659151; IPI with GNB2 PMID:26900580; IPI with GNG3 PMID:26900580; 21 more
- CSF2RA (colony stimulating factor 2 receptor subunit alpha): enables, IPI with FATE1 PMID:25416956
- SLC4A1AP: enables, IPI with ILK (occurs in basolateral plasma membrane) PMID:17553790; IPI with TCF4 PMID:25416956
- UNC50: enables, IPI with MGST3 PMID:32296183; IPI with FFAR2 PMID:32296183; IPI with SGPL1 PMID:32296183; IPI with MUC1 PMID:32296183; 26 more
- STK16: enables, IPI with RPIA PMID:16189514; IPI with ADAMTSL4 PMID:16189514; IPI with KCTD17 PMID:16189514; IPI with UniProtKB:P32233 PMID:18184589; 107 more
- HIVEP2: enables, IPI with YWHAG PMID:20936779; IPI with YWHAG PMID:28514442; IPI with YWHAG PMID:33961781; IPI with YWHAG PMID:36931259
- TNFRSF1B: enables, IPI with STAT1 PMID:10848577; IPI with NUP62 PMID:11244088; IPI with TNF PMID:14743216; IPI with TRAF2 PMID:14743216; 15 more
- ALDH4A1 (aldehyde dehydrogenase 4 family member A1): enables, IPI with RBBP4 PMID:32814053
- TPCN2: enables, IPI with TPCN1 (occurs in vesicle) PMID:21903581; IPI with MTOR PMID:23394946; IPI with HAX1 PMID:24188827
- C8orf74: enables, IPI with SUV39H1 PMID:23455924; IPI with KDM1A PMID:23455924; IPI with PRMT6 PMID:23455924; IPI with ZNF655 PMID:32296183
- GRIN2D (glutamate ionotropic receptor NMDA type subunit 2D): enables, IPI with UniProtKB:Q62936 PMID:11937501
- EIF2AK2: enables, IPI with UniProtKB:P27958-PRO_0000037570 (occurs in host cell cytoplasm) PMID:10390359; IPI with UniProtKB:P27958-PRO_0000037576 PMID:10488152; IPI with UniProtKB:Q2HR71 PMID:11160738; IPI with UniProtKB:O92972-PRO_0000278746 PMID:11773402; 54 more
- GLRA1: enables, IPI with GLRB PMID:11929858; IPI with SORBS3 PMID:32296183; IPI with MAGED1 PMID:32296183; IPI with GLRB PMID:35526563
- DOCK2: enables, IPI with RAC1 PMID:12134158; IPI with RAC1 PMID:15723800; IPI with PLSCR1 PMID:25416956; IPI with CCNDBP1 PMID:25416956; 45 more
- KIFBP: enables, IPI with DPEP1 PMID:16189514; IPI with RGR PMID:16189514; IPI with DHRS13 PMID:28514442; IPI with TIGD4 PMID:28514442; 3 more
- BOLA1: enables, IPI with GLRX3 PMID:25416956; IPI with BIRC2 PMID:25416956; IPI with C1orf94 PMID:25416956; IPI with GLRX5 PMID:27532772; 12 more
- ASH2L: enables, IPI with NCOA6 (occurs in nucleus) PMID:12482968; IPI with RBBP5 (occurs in nucleus) PMID:12482968; IPI with HCFC1 PMID:12670868; IPI with HCFC1 (occurs in nucleus) PMID:12670868; 74 more
- RMC1: enables, IPI with C11orf52 PMID:32296183
- EFHC2: enables, IPI with KIF9 PMID:25416956; IPI with COPE PMID:25416956; IPI with NCK2 PMID:25416956; IPI with PLOD3 PMID:25416956; 112 more
- ATRX: enables, IPI with CBX5 PMID:10699177; IPI with DAXX (occurs in nucleus; occurs in nuclear body) PMID:12953102; IPI with UniProtKB:Q00566 (occurs in nucleus) PMID:17296936; IPI with DAXX (occurs in nucleus; occurs in nuclear body) PMID:22102817; 12 more
- SSH2: enables, IPI with HECTD1 PMID:33961781
- MRPS16: enables, IPI with ZP3 PMID:19945174
- C16orf54: enables, IPI with CLDN11 PMID:32296183; IPI with PMP22 PMID:32296183; IPI with ANKRD46 PMID:32296183; IPI with SEC22A PMID:32296183; 3 more
- POP7: enables, IPI with UniProtKB:Q16637 (occurs in cytoplasm) PMID:14715275; IPI with RPP25 PMID:15096576; IPI with RPP25L PMID:25416956; IPI with RPP25 PMID:28514442; 10 more
- HNF1A: enables, IPI with DYRK1B PMID:11980910; IPI with DYRK1B PMID:14500717; IPI with HNF1B PMID:1677179; IPI with PROX1 PMID:19264593; 5 more
- RMDN3: enables, IPI with YWHAB (occurs in cytoplasm) PMID:18771726; IPI with VAPA PMID:21900206; IPI with YWHAB (occurs in cytoplasm) PMID:21972092; IPI with VAPB PMID:22131369; 32 more
- EIF4EBP1: enables, IPI with EIF4E PMID:10772338; IPI with RPTOR PMID:12150925; IPI with MTOR PMID:12150926; IPI with RPTOR PMID:12150926; 42 more
- INTS5: enables, IPI with POLR2A PMID:16239144; IPI with KRTAP10-8 PMID:32296183; IPI with INTS8 PMID:33548203; IPI with INTS8 PMID:33961781
- ZNF544: enables, IPI with GLRX3 PMID:25416956; IPI with TRAF2 PMID:25416956; IPI with TSGA10 PMID:25416956; IPI with NDEL1 PMID:25416956; 3 more
- WRNIP1: enables, IPI with POLD1 PMID:15670210; IPI with POLD2 PMID:15670210; IPI with POLD4 PMID:15670210; IPI with CEP43 PMID:17888034; 3 more
- KATNAL1: enables, IPI with COX17 PMID:16189514; IPI with COX17 PMID:25416956; IPI with SIAH1 PMID:25416956; IPI with CEP57L1 PMID:25416956; 23 more
- HLCS: enables, IPI with ACACB PMID:20085763; IPI with POT1 PMID:21044950; IPI with SPATA46 PMID:28514442; IPI with CATSPERD PMID:28514442; 6 more
- BBS10: enables, IPI with BBS9 PMID:20080638; IPI with BBS12 PMID:20080638; IPI with BBS7 PMID:20080638; IPI with BBS7 PMID:28514442; 1 more
- TFE3 (transcription factor binding to IGHM enhancer 3): enables, IPI with MITF PMID:15507434; IPI with SUMO1 PMID:15507434; IPI with IPO8 PMID:26168401; IPI with LAMTOR3 PMID:32296183; 1 more
- RTL8A: enables, IPI with UBQLN1 PMID:16189514; IPI with CCDC102B PMID:25416956; IPI with UBQLN1 PMID:25416956; IPI with PEG10 PMID:28514442; 2 more
- YWHAG: enables, IPI with KIF1C PMID:10559254; IPI with FOXO1 PMID:11237865; IPI with HDAC4 PMID:11504882; IPI with RAF1 PMID:11697890; 348 more
- BHLHA9: enables, IPI with TCF4 PMID:25466284; IPI with TCF3 PMID:25466284; IPI with TCF12 PMID:25466284; IPI with GOLGA6L9 PMID:32296183; 10 more
- MAP3K9: enables, IPI with HSP90AB1 PMID:22939624; IPI with PRKCA PMID:32814053; IPI with YWHAG PMID:32814053; IPI with SETDB1 PMID:32814053; 4 more
- IPO13: enables, IPI with ALX1 PMID:16189514; IPI with EIF1AX PMID:21139563; IPI with MAGOH PMID:21139563; IPI with RAN PMID:21139563; 15 more
- CEPT1: enables, IPI with TMEM14B PMID:32296183; IPI with SPG21 PMID:32296183
- LHX3: enables, IPI with FAM221A PMID:32296183; IPI with PRKAB2 PMID:32296183; IPI with SH2D1A PMID:32296183; IPI with ATP6V1G1 PMID:32296183; 64 more
- FAM90A1: enables, IPI with CALCOCO2 PMID:21516116; IPI with FSD2 PMID:25416956; IPI with PSTPIP1 PMID:25416956; IPI with ZBTB14 PMID:25416956; 175 more
- IMPA1 (inositol monophosphatase 1): enables, IPI with IMPA2 PMID:25416956; IPI with IMPA2 PMID:32296183; IPI with UniProtKB:G5E9A7 PMID:32814053; IPI with HTT PMID:32814053; 3 more
- ZNF740: enables, IPI with M1AP PMID:32296183
- BDKRB1: enables, IPI with KNG1 PMID:23597562; IPI with RAMP1 (occurs in plasma membrane) PMID:39083597; IPI with RAMP2 (occurs in plasma membrane) PMID:39083597; IPI with RAMP3 (occurs in plasma membrane) PMID:39083597
- KIR2DL5A: enables, IPI with PVR PMID:32822567; IPI with PVR PMID:35922511
- MC3R: enables, IPI with MRAP PMID:19329486; IPI with MRAP2 PMID:19329486; IPI with POMC PMID:19743876
- ATXN10: enables, IPI with GNB2 PMID:16498633; IPI with IQCB1 PMID:21565611; IPI with MYC PMID:26496610; IPI with PPP1R12A PMID:32814053; 38 more
- EMC4 (ER membrane protein complex subunit 4): enables, IPI with SLC2A9 PMID:31695625; IPI with UniProtKB:P0DTD1-PRO_0000449624 PMID:33845483; IPI with UniProtKB:P0DTD1-PRO_0000449624 PMID:34232536; IPI with UniProtKB:P0DTD1-PRO_0000449624 PMID:36217030
- TNFRSF11A: enables, IPI with TRAF2 PMID:10075662; IPI with GAB2 PMID:15750601; IPI with UniProtKB:Q9Z1S8 PMID:15750601; IPI with TNFSF11 PMID:22664871; 5 more
- PSMC6: enables, IPI with PSMD9 PMID:16189514; IPI with CRK PMID:16189514; IPI with C1orf216 PMID:16189514; IPI with PSMC5 PMID:16763564; 60 more
- GPBP1: enables, IPI with MCRS1 PMID:19060904; IPI with FNDC11 PMID:25416956; IPI with PLEKHF2 PMID:25416956; IPI with UniProtKB:Q5ZXN6 PMID:29433439; 13 more
- SYNPR: enables, IPI with FATE1 PMID:25416956; IPI with UniProtKB:A5PKU2 PMID:32296183; IPI with GPR37L1 PMID:32296183; IPI with SLC1A1 PMID:32296183; 7 more
- BBS12: enables, IPI with BBS9 PMID:20080638; IPI with BBS7 PMID:20080638; IPI with BBS10 PMID:20080638; IPI with BBS2 PMID:20080638; 8 more
- PLCB1: enables, IPI with CTBP2 PMID:25416956; IPI with TFCP2 PMID:25416956; IPI with CTBP1 PMID:25416956; IPI with CEP76 PMID:25416956; 22 more
- TSPAN33: enables, IPI with ADAM10 (occurs in cell surface) PMID:23091066; IPI with ADAM10 (occurs in cell surface) PMID:26686862; IPI with ADAM10 PMID:30463011; IPI with PLEKHA7 PMID:30463011; 26 more
- C8orf48: enables, IPI with MDFI PMID:16189514; IPI with MDFI PMID:19060904; IPI with KRT40 PMID:25416956; IPI with MCC PMID:32296183; 19 more
